Relations of Homo sapiens AMDHD1 in curated interaction databases, through Pathway Commons

AMDHD1 interacts with EIF1AX (BioGRID) [PMID 26186194]; GDA (BioGRID) [PMID 26344197]; KLHL23 (IntAct/BioGRID) [PMID 26186194, 28514442, 33961781]; MYCN (BioGRID) [PMID 35013218]; SYT11 (BioGRID) [PMID 33961781].